# EPB41L4B

Organism: Homo sapiens
Source: miEAA, miRTarBase mature

microRNAs (36):
hsa-miR-1252-3p, hsa-miR-30a-3p, hsa-miR-1-3p, hsa-miR-3662, hsa-miR-4663, hsa-miR-30d-3p, hsa-miR-4668-5p, hsa-miR-5100, hsa-miR-6783-5p, hsa-miR-2110, hsa-miR-3182, hsa-miR-6780b-5p, hsa-miR-8077, hsa-miR-5093, hsa-miR-3658, hsa-miR-548o-3p, hsa-miR-4725-3p, hsa-miR-31-3p, hsa-miR-29b-1-5p, hsa-miR-627-3p, hsa-miR-1323, hsa-miR-7-1-3p, hsa-miR-30e-3p, hsa-miR-7160-5p, hsa-miR-105-5p,
hsa-miR-3179, hsa-miR-6864-5p, hsa-miR-4271, hsa-miR-1245b-3p, hsa-miR-6814-5p, hsa-miR-7515, hsa-miR-7853-5p, hsa-miR-7-2-3p, hsa-miR-6796-3p, hsa-miR-3942-3p, hsa-miR-141-5p
